GO term: deoxyribonucleotide biosynthetic process
Species: Pseudomonas aeruginosa PAO1
Database: Gene Ontology annotations
Description: The chemical reactions and pathways resulting in the formation of a deoxyribonucleotide, a compound consisting of deoxyribonucleoside (a base linked to a deoxyribose sugar) esterified with a phosphate group at either the 3' or 5'-hydroxyl group of the sugar.
Identifier: GO:0009263
Synonyms: deoxyribonucleotide anabolism; deoxyribonucleotide biosynthesis; deoxyribonucleotide formation; deoxyribonucleotide synthesis
Parent terms: is a biosynthetic process; is a deoxyribonucleotide metabolic process
Aspect: biological process
Evidence codes: IBA biological aspect of ancestor; IDA direct assay; IEA electronic annotation

Genes annotated directly (3):
- nrdA (ribonucleotide-diphosphate reductase subunit alpha): involved in, IEA; IBA
- nrdB (ribonucleotide-diphosphate reductase subunit beta): involved in, IDA PMID:16829681; IEA
- nrdJa (ribonucleoside-diphosphate reductase): involved in, IEA
